Gene class: Cell line expression cluster 8: Non-specific - Basic cellular processes
Species: Homo sapiens
Database: Human Protein Atlas

Genes (177):
ABHD14B, ACTR8, AMIGO3, ANKRD28, APEH, APPL1, ARF4, ARIH2, ARL6IP5, ARPC4, ATRIP, ATXN7, AZI2, BAP1, BRK1, BRPF1, BTD, C3orf62, CAPN7, CCDC174, CCDC51, CCDC66, CCDC71, CDC25A, CHCHD4,
CHMP2B, CMC1, CMTM6, CRBN, CRELD1, CYB561D2, DALRD3, DCAF1, DCP1A, DENND6A, DHX30, DPH3, DYNC1LI1, EIF1B, ELP6, EMC3, ENSG00000290318, EPM2AIP1, EXOG, EXOSC7, GLT8D1, GMPPB, GNL3, GOLGA4, GORASP1,
GPD1L, HACL1, HEMK1, HIGD1A, HTD2, IFRD2, IP6K1, IP6K2, JAGN1, KCTD6, KIAA1143, KIF15, KIF9, KLHL18, LARS2, LRRFIP2, LSM3, MAP4, METTL6, MKRN2, MLH1, MON1A, MRPS25, NAA80, NCKIPSD,
NDUFAF3, NEK4, NICN1, NISCH, NKIRAS1, NME6, NPRL2, NR1D2, NR2C2, NT5DC2, NUP210, OXNAD1, OXSM, OXSR1, P4HTM, PARP3, PBRM1, PDCD6IP, PDE12, PDHB, POC1A, POMGNT2, PPP4R2, PRKAR2A, PSMD6,
PTPN23, QRICH1, RAB5A, RAD18, RAD54L2, RAF1, RASSF1, RBM15B, RBM5, RBM6, RBSN, RFT1, RHOA, RNF123, RPP14, RRP9, RYBP, SACM1L, SCAP, SEC13, SEC22C, SETD2, SETD5, SETMAR, SFMBT1,
SGO1, SHISA5, SLC25A26, SLC25A38, SLMAP, SMARCC1, SPCS1, SS18L2, STIMATE, STT3B, SUMF1, TADA3, TAMM41, TASOR, TATDN2, TBC1D5, TCAIM, TEX264, THOC7, THUMPD3, TMA7, TMEM115, TMEM42, TMEM43, TMF1,
TRAIP, TRNT1, TSEN2, TUSC2, TWF2, UBA3, UBP1, ULK4, UQCC5, UQCRC1, USP19, USP4, VGLL4, VHL, WDR48, WDR6, WDR82, XPC, XYLB, ZNF197, ZNF35, ZNF445, ZNF589, ZNF619, ZNF620,
ZNF621, ZNF852
